CCND2 (cyclin D2) (part 1 of 2)
Homo sapiens, TFLink, small- and large-scale evidence

Targets (5310):
ASTE1, B3GALNT2, SEMA7A, TAMM41, DNPH1, TANK, UTP14A, BPTF, MTERF3, NSD2, NUDC, FBXL7, TBC1D2, UNG, CLDND1, CES2, ZNF215, KLHDC8B, FBXO4, OSCP1, TREX1, CNDP2, SMYD4, ENDOV, SURF1,
MAPKAP1, TPCN1, LSM12, PLEKHF2, DCUN1D1, RAPGEF3, RFC2, SLC4A2, H6PD, MAPRE2, ZNF253, INTS1, AGPAT1, ANTKMT, FZD1, CEPT1, DNAJC25, TTC1, KCNAB2, ARL8B, NFKBID, TNFAIP3, NFX1, RMC1, MSL3,
RETREG1, ANKRD54, ACTR10, MRPL28, WNT5B, ARID4A, PARVB, FAM216A, SLC7A5, GRK6, SAFB2, SLC35A3, C9orf72, PDF, ZNF790, PLEKHG4, XRCC3, C16orf46, RGS1, EDEM3, BARX2, NES, SLC10A3, TAF4B, IVD,
MTHFS, SLC10A7, SEC23IP, WDR53, TMEM127, KLHL42, CCDC149, ANKRD18A, CCDC57, C2orf68, TLE6, HECTD1, EID2B, C22orf23, GPR176, R3HDM1, ZNF18, MCL1, C1orf174, ELAPOR2, ADCK1, RPS6, CD226, UBA3, MTREX,
CCDC134, DCAF12, TBX6, PIK3CB, FOS, IFI27L2, NUP160, COLGALT1, PAQR4, SAP18, CCDC124, ZNF350, DLG1, CHAF1B, CCR1, LRRFIP1, IZUMO4, BRD2, GRK3, NAPG, MTCH1, RIBC1, CDC37L1, ABCE1, LAMP2,
ATP5F1E, NCBP3, BBS2, TRIR, NIPSNAP2, NDUFS3, ZNF689, METTL25B, TSPAN3, LCMT1, TMC8, SHISA5, ACACB, SMIM12, TMTC4, SLC20A1, ZNF277, RPL36A, IPMK, PTTG1IP, PAK4, TOM1, TSPAN17, EIF3D, AKT2,
DENND6B, E2F4, PHB1, EFHC1, TDG, PSMC5, RACK1, ACAD9, ZNF205, COQ8A, SOX6, RASAL2, CBX3, GRIK4, HSF2BP, NECAP1, SEZ6, MFSD2A, ZMAT5, ADAM15, ZNHIT1, CNGA4, SSBP2, LMLN, UBE3C,
GPAA1, UBE2N, CYCS, RAP2A, LZTS3, POLE4, IFIT1, PHKB, CADM1, SPRY1, ZNF766, RNF121, ABCC10, AAK1, MARCHF6, CLIC2, SUMO1, ICAM3, ARMC7, PRNP, RAD9B, YBX1, IER5, ATP5F1D, MOB3A,
MCMBP, ZKSCAN2, SCO1, ECPAS, AP5Z1, GINS4, MNT, WWOX, LIN37, TSC22D3, ZFAND5, BBS5, RFFL, CCNC, MPV17L2, ADAMTS7, PPM1G, WDR24, ENO3, POLR2C, TSTD1, NEIL3, NEURL4, SHKBP1, MGAT1,
GAD1, TTC7A, NCKAP1L, ZSWIM1, OPN3, ANO8, PKM, RPL10A, ATMIN, EIF2S3, ERCC2, STARD3, RPP38, HMGCL, DCP1A, CSTF2, XPO4, PGM1, PARM1, HNRNPA2B1, ZSCAN25, EYA3, EIF4E2, SLC15A4, GTPBP3,
TXNL4B, SDHAF4, STEAP1, PUM3, SLC35F6, ACOX3, C8G, WDR48, MAPK10, AP1G2, FLT3LG, DDX1, PUS1, TIMCC, RBBP5, MYLIP, ANKMY1, PSMB7, VAPA, AAR2, CDYL, ABHD17A, PIBF1, VAMP3, UBE2L3,
GXYLT1, BCORL1, RRP15, SELPLG, ZNF343, MAP3K1, H2AC20, PDIA6, PPFIA1, PLAA, RLIG1, TMEM121, PPEF1, GSK3B, ADAMTS3, YKT6, INTS3, TIPARP, PCDH10, PHETA1, CXADR, ABL2, GCDH, ROCK2, QRICH1,
POLR2E, RAB4B, EFCAB7, TAFA2, PPIE, BMP8B, PYCR3, DGKD, SIN3B, TOMM70, ATAD2, PIAS3, FAM111A, C3orf52, TUBD1, JMJD4, RNF19B, SRXN1, HRK, SUPT16H, SPOCK1, DNAAF19, RAB28, ZNF576, GOLPH3,
RERE, LEPROTL1, DPH1, MISFA, NAB1, TCF25, UNC119, NOB1, ERV3-1, TOR1AIP2, ZFYVE19, ABCD4, INPP5B, MAK16, ABHD10, GEMIN6, GFI1B, MBD1, RBPJ, FARSB, TXNDC15, ITPRIP, CACYBP, NEK9, TDP2,
GTF3C3, WAC, ANKRD46, COMMD1, CEMIP2, RPL26L1, RNF149, CPS1, PHPT1, PLIN3, GPT2, DCAF13, SRSF8, ZW10, SPHK2, SELENOF, CANX, PPDPF, MKRN2, SPAG1, DBNL, ZDHHC5, UBE2I, KLHDC3, ELOA,
HSD17B8, PIDD1, USP19, DDX52, ATRIP, AKAP19, LONRF1, PTPRD, NOP56, ZNF500, SPICE1, MALT1, ATF6, RPS6KC1, PAICS, CHTF8, RFX2, CSNK1G2, PSMG4, RNF214, PEX3, FBXO5, ABI2, ZFP69, TLN1,
MIER1, APOLD1, SAR1B, PRRC2B, SURF6, DCAKD, UEVLD, C17orf100, YPEL5, BORCS5, ATP7A, GOLGA7, SLC2A3, BBS1, FAM171A2, ARHGEF12, PTBP3, PEX11B, MED18, ATP5MF-PTCD1, LRP8, TMEM11, DNAJB6, SH3BGR, PTPN12,
CEBPZ, ADAMTS17, BICRAL, PUS3, GALM, DIXDC1, SPOUT1, ZNF319, SPRYD4, ZYX, CCDC136, MAP3K14, PXN, TRUB1, PSD4, TAF1A, TRA2B, TNPO1, MAPKBP1, RAG1, INO80B, H1-10, LTBP3, ZNF674, ING3,
ZNF707, HDHD2, DEDD, PPP3CC, SORT1, KDM1B, TIMM29, SENP3, NLRP1, ZBTB9, ANXA2, MCCC1, NMNAT1, THEM4, PDXDC1, CTNNB1, STXBP1, CENATAC, LARGE1, LITAF, RNF38, ZC2HC1A, ZNF106, PNRC1, MED13,
FKBP3, SNAP47, CXorf38, FIBP, CD74, ZWILCH, EIF4B, FKBP11, PHOSPHO2, ABCF1, ZNF773, MORF4L2, CENPA, SETBP1, RALGAPB, C19orf12, DNAL1, CORO1A, SLAMF7, FZR1, MX1, RPS28, GRSF1, CTR9, CDK5R1,
MIER3, SLC33A2, MIF, MLX, XPOT, UBE4A, SMIM20, DGAT1, TM7SF2, FLII, PSMD5, ERP44, CEP120, YIPF2, GCLM, ERICH1, TTC19, YIPF4, POFUT1, COPB2, SAE1, EML3, CCDC137, SERPINE2, KIF3B,
UBE2E2, PAWR, NME2, CEBPZOS, HSDL1, SLAIN2, SLC25A14, ACTB, FRA10AC1, UBE2E1, KBTBD4, ILF2, CNPY2, UBE2G2, AUTS2, DRAM2, CCDC24, TSR2, LRRC59, MAP3K4, GAPDH, RNF114, GNG2, SLC25A11, SCAF4,
EFL1, TANGO2, TBC1D8B, TMEM41A, BUB1, BICRA, CPSF3, SUCLG1, ADAT1, CDK2AP2, WDR37, ANKRD42, HAX1, PPIL6, PHF3, VAMP2, ZNF563, GABPB2, FKBP9, USP37, ATP13A4, MRPL20, CKAP5, PCDHGA12, MON1B,
ZDHHC12, TMEM222, NCOA4, ZNF138, G6PC3, ZFP37, RAMAC, CARM1, TTI1, ITGB3BP, DCTN3, WASF2, PLAC8, CUL9, UTP4, TSC1, TDRD7, DGCR6L, NFAT5, RNF166, ZNHIT6, CETN2, ACAA1, PSME3IP1, NFKB2,
HEMK1, TICAM1, ZFP62, INPP5E, PRDX4, DERL2, TRIM22, VRTN, HMSD, CLASP2, PALS2, WBP4, TMEM208, PARS2, SGK3, XRN2, LCOR, PGBD4, ZBTB10, SNRPD1, ABCD1, CDR2, ARMC9, NFATC3, SMC1A,
NT5C, FANCD2, ANP32A, SNX1, ACBD4, RNF25, GGA1, IRAK1, TNFRSF1A, KLHL23, IRF2BPL, CEP95, PAAT, DEAF1, STAG2, SLC39A9, ADAT2, SUSD6, SPAG5, ILK, DYNC1LI1, MGAT3, ZBTB48, INTS14, NKAP,
ERMP1, CD99L2, IL23A, RNF11, XPNPEP1, ALG10, TADA2B, POLR3F, DDX17, TSN, INHBA, ANKRD13D, ITM2C, ZNF213, BTAF1, C3orf38, XTBD1, EFCAB14, PPP2CA, FGD4, FKBP5, ZNF266, RTL8A, SCAND3, AKAP1,
MRTFA, NCAPH2, CSPP1, MEX3C, WDR45, TBC1D14, FAM120B, SGO2, POLR2G, NKAPD1, AMPD3, GPR107, SPG7, NAPB, SMC5, GSDMD, STT3B, SH2D6, STRIP2, SENP2, BTK, SLC25A37, USP24, VAMP7, RAD21L1,
ABHD5, PRICKLE4, HNF1B, IRF1, UBA52, ARHGEF9, TSTD2, ZC3H12C, PNP, RAB11A, KIFBP, PHF2, PPM1N, KYAT3, PHC3, COG2, ITGB1BP1, ATG16L1, FOXP2, CTSV, JMJD8, TPP2, CYP46A1, TRPV3, NRARP,
FAM171B, SLC25A1, MAP1S, TFAM, PSMD14, MOSMO, SPECC1L, ATF1, SLC25A17, GLO1, MXD4, MCF2L2, CFAP221, GLCCI1, ISG15, CCDC13, ARHGAP20, MAN1A2, DYNLL1, SMIM15, IST1, GANAB, PLCXD2, MAP3K2, CACNA2D4,
WASF3, UGT3A2, CA2, MCFD2, SRCAP, CFAP43, THAP5, IGLV4-60, PARP16, SEC62, TESPA1, ZNF646, CBLN3, UBE2F, BLM, RXYLT1, CLTA, KDM2A, TLK2, DNAJB9, SMAD7, LIME1, PPM1B, VPS53, TEDC2,
DTYMK, THAP4, TMEM242, ZNF517, SLFN12, TMEM179B, VDAC2, MGRN1, NR3C2, SMARCC2, AP2A2, CGGBP1, NHP2, SCNM1, H1-4, IL5RA, TSPAN10, GMNN, ZFAND2B, MICAL2, GOSR1, SLC24A1, HSD17B11, FOXJ2, ELAC1,
SUGCT, CAPS2, INTS6L, UNC50, MRPL22, PANK3, CARNMT1, COG8, ERMAP, KCTD16, MYCBP2, ING1, SETX, CDC26, SRPRA, FMNL3, MBNL1, ZNF589, ADGRL1, RAB3A, IQCC, KATNBL1, MRPS2, RNF41, PAK1,
GHDC, RRM2, TEX14, PLAGL2, WDR6, SF3B1, DLG2, MTIF3, MPHOSPH9, ANXA2R, PYURF, POMGNT1, FBXL12, SETD1A, MSRB1, PYM1, FBXO46, MIDN, CGN, SEMA6C, PFDN2, NPEPPS, AZIN2, TUT1, AKAP9,
TBC1D8, SETD9, PIGO, IRF2, GPN3, FANCA, PSMD4, UPF1, GATM, TWF1, LMNA, ALDH9A1, RBL1, CNIH2, MRM2, MAGEH1, IFNGR2, PXYLP1, GK5, USP35, PHLPP2, APPL2, PNPLA7, ASB6, IQSEC1,
ZNF84, GGA2, ABLIM3, ZSCAN30, ZNF195, GFOD2, SAMM50, WRAP53, ZNF671, ITFG2, BPNT2, ARAP1, APOBEC3B, CTDSP2, OGDH, TJP3, RPS6KA3, SIAE, FANCB, OAZ3, ZNF93, METTL2B, MARCHF7, PURA, FBXL20,
COPE, KIDINS220, IDH3B, TERF1, PIF1, ZNF143, ZBTB38, SLC39A11, WSCD1, ARFGEF1, DELE1, SNX16, PCNX3, TAOK1, TTLL4, ZNF146, BHLHE41, MOCS2, BRD3, ATP5PO, CLTCL1, CPSF1, TMCO1, HDDC3, LIX1L,
CCDC186, SCML1, MIGA1, RINT1, PPARA, AKR1D1, OXLD1, TTLL12, NAPA, AK9, SSH1, CLN3, BSCL2, CHCHD2, FPGT, NR4A2, PPCDC, PIGQ, ZNF428, HDAC2, PGS1, RBM3, CADM2, RNF146, ZFP41,
RHCE, ATP13A1, SEMA4C, PSMD12, SIRAL2, HIKESHI, PRSS12, RPRD1A, PI4K2B, CITED1, THG1L, CHCHD6, TIMP2, BCL9L, FAM110A, EIF2AK4, KRABD2, NFKBIZ, ANAPC5, PATJ, RPS9, RTCA, HAS3, ARL4A, OTUD7B,
ARHGEF28, REXO2, COA1, DDX25, HNRNPH3, NR2C2AP, XPC, DMAC2L, ALDH1B1, SMARCD3, LCP2, SLC25A4, TIGD7, SLC45A4, RPS7, SLTM, ZNF302, H1-2, SKA3, POR, MFAP3L, PPP1R15A, POLR2H, MEMO1, SOX7,
TM9SF3, RUFY1, KMT2E, MRPL33, INTS13, NUP98, CCDC32, HES6, PRDX2, SLC37A3, NSMCE2, YPEL3, SLK, CPD, SBF1, PEG10, CHKB, AIP, PAF1, PTPRA, GAMT, NEK11, RFT1, HLTF, HIF1AN,
CCZ1, EFTUD2, PPIL2, HROB, HMG20B, METTL6, DDX39B, SS18L1, VMP1, DHX38, PGRMC1, LSM2, MICB, HCN3, TOLLIP, PIP5K1C, SNTB2, ZBTB3, GOLGA2, LGI4, DMC1, PRRG2, QTGAL, FAM174C, SF3A1,
GAR1, GMEB1, ACTN4, EMC7, CLK3, CLEC16A, MED13L, GPAT4, LIFR, KCTD10, RAD23B, MAFG, ZSCAN20, PRRC2C, BMF, RCE1, LZTS2, FAM174B, EXOC4, DBF4, FASTKD5, EDIL3, IFRD1, ERBB3, TMEM245,
TTC39A, BRD7, STMN1, TIMM13, NPM1, ZNF436, NUB1, INVS, BAP18, CAPG, KIF20B, VARS2, VPS45, TMX4, NATD1, H2BC17, RPL34, L3MBTL2, ABHD17B, F3, DIAPH2, TIFA, PDCD5, AMOTL1, MECR,
ATP6V1G2-DDX39B, RFC5, ZDHHC14, XRCC5, KIF2C, DOP1A, SORBS1, RMND1, PDCD2, CCNB3, FAAH, ARNT, CDC42SE2, SEC22A, RHOF, NDOR1, AP5M1, MACROH2A1, C6orf62, CEP89, NCAM2, TONSL, RBM17, ID3, PSME1,
HSDL2, DNAJC10, SCN3B, CHST15, HDHD5, PTDSS1, DCUN1D2, TSPAN5, MAP3K21, KMT2A, CCT8, MIS12, DNAI7, TIMM23B, KCTD18, PIGV, AEBP2, CDK19, TFEB, ZMAT3, HBP1, SYP, RTL10, PHF19, RPLP0,
RALGPS1, PRR14, NDUFV1, TP53, PEX5, MCEE, PDCD7, P4HTM, SARAF, SH2D3C, EIF3A, COPZ1, PDE3B, RPL7L1, TBCE, CERS2, SIVA1, UQCC6, IGSF9B, LTO1, TRAPPC1, CCDC25, ARL6IP6, FAM162A, SEC61A1,
DCPH1, EPS8, RTF1, GGH, RPL18A, ZNF749, FAM229B, EVC2, SMAD1, LSM4, HSD11B1, GPR180, TCF3, MICU3, IFT38, GTF2H5, TOP3B, MORF4L1, NAGK, KLHL25, PUSL1, MFSD12, EEF1AKMT2, YLPM1, C11orf68,
COPS6, EGLN2, PRKD3, RPL7A, SRSF7, WRAP73, MELTF, KDM4A, TTC9C, CYP4V2, METTL13, NIT1, LACTB, RPS8, VPS37C, CDC23, CDKN2D, SLC16A13, TAF1D, PPFIA4, R3HCC1, EIF2S2, PDCD10, DNAJB1, POLR1E,
TTC38, PTDSS2, PSMC3IP, RPS6KA1, DCAF16, DPY19L4, ZNF580, SMURF2, SERBP1, PATL1, ACAD11, SRSF2, CNEP1R1, GGCX, NIN, EIF4A3, CEACAM21, SUPT20H, NAA60, USP42, RPLP2, PCCB, POU2AF1, SAP30, ATP6V1E1,
CASKIN2, SRSF3, UQCC4, AMMECR1, POLR3C, SMDT1, KCNQ1, ITGB5, LEO1, ZNF675, KLHDC4, ZNF280C, DCLK2, AKR7A2, CENPM, MBP, CCNI, HAT1, RAB23, STK38, CPQ, MRPL2, PNPLA6, USP46, MATR3,
FLNA, GANC, TRAPPC14, TUBG1, KIAA0319L, HAS2, RNASEH1, POP1, GTF3C6, ZNF212, IDH2, BAX, ANKRD33B, CHCHD3, SYT1, CAMKMT, NUP50, JAK3, PSD3, RPS2, LATS1, KDM5C, PRDX6, DNAJC25-GNG10, TRAIP,
PTMA, RPS19, ZBTB41, DYNLT2, TAF13, CREBZF, FECH, ARFGAP1, TRPT1, DCUN1D4, KRABD5, TMEM209, POLR2M, PRPSAP2, ABRAXAS1, SYCE2, SMU1, CBFB, U2SURP, IFT52, FBXO21, SPRYD3, TMEM39A, POLR2B, SMNDC1,
ACTN3, SACS, R3HDM4, ZNF346, MLLT3, KCTD6, PLSCR3, RAI1, ZNF782, PSMD1, MSH3, ZNF787, ZNF525, AGAP1, RAB43, ZNF219, ARMC2, PDHX, FBXO10, DNAJA3, CABIN1, MTA2, ZBTB5, GUCD1, FIZ1,
EI24, AP2S1, MEAF6, ZNF414, ARFGEF2, GAN, IRGQ, DNASE1L1, METTL25, NAT10, TBC1D9B, KRR1, MYNN, NSRP1, DDAH2, ATXN7L3B, H2AX, KLHL29, DUSP1, POC5, COX7C, SNAPC2, KIF27, RAP1B, PCSK7,
FBXO25, HERC3, MAPKAPK5, SP100, MTERF1, UBOX5, FARSA, EEF1A1, IGDCC4, EXT1, FBXO43, PSMF1, DIS3, TAF15, RAC2, TECR, ARL6IP1, SYNJ1, WAPL, PLCG1, PPP1R37, TNPO3, CD28, ROM1, PPP1R10,
MBNL2, SACK1G, GPR171, ZNF598, SPAG16, CNOT2, PTPN9, RECQL, ACTR3, ZNF713, PPP1R3F, TCEA1, LAS1L, LDHA, GPRC5D, DNAJC4, NOM1, LTV1, VAMP8, CASP8, MYO9B, TRAV8-2, RAD51C, NSA2, PSMD8,
CIPC, DDX42, TBC1D10A, ZFAND4, WBP2NL, MT1X, TAPT1, ADNP, MYO7A, ATP6V0D1, TAGLN2, WDR64, TRMT9B, POLG, SLC35F5, TRAK2, CD48, CRYL1, FBXW9, MID1IP1, DEDD2, HSPE1-MOB4, HERC1, HSD17B12, ARL6IP5,
TTC3, CERS6, WWP1, SLC25A19, MAL2, NECAB3, SINHCAF, TJAP1, CSK, H3-3A, JADE3, CPSF7, ARL13B, CLSTN1, UACA, USP38, ZNF286A, TUBA1C, SEC22B, CLIP2, APOBEC3C, CYP51A1, MTFR2, FAM217B, EFHD2,
GALNT4, KCNH1, ZNF445, SERAC1, DIAPH1, CEP131, GOLGA1, RPSA, COMMD10, SMPD1, NUP210, RPL38, MRPS5, ZNF174, MFN1, SLC19A1, ZNF16, SACK1D, GTPBP6, KLC1, MRPL35, NUP43, OPLAH, FBXO3, PBRM1,
MAFA, ATP5ME, MISO1, MRPS16, CALM1, ZNF800, NNT, DNMT3B, PPP3CB, ZNF182, COX5B, MARCHF5, ILKAP, CLDN16, MAPK1, CXCR3, ETNK1, DDX19A, ZKSCAN4, UBB, ZNF117, TEX38, FHIP2B, DDX55, GNB1L,
CBX7, TOP1, SPA17, IGF1R, C9orf85, VPS37D, MOSPD3, TRIM25, SF1, AURKB, YBX3, STK32C, C5orf34, SLC25A12, COIL, SRRM5, MON2, BABAM2, FIS1, SESN1, UPF3A, FARP2, TEC, PRDX3, TM2D2,
AFF1, SMG9, HEXIM2, P2RX4, TMEM230, KLF7, SLC39A1, ARF6, KICS2, TRIP4, DBF4B, PIK3R3, ATP6V1B2, SNIP1, ACSL5, ZNF622, ALAS1, C2CD5, PECAM1, MRPS18B, DSE, MTERF4, CIAO2A, TMEM33, MTG1,
UTP11, ANKAR, ANKEF1, ADAMTSL5, LYPD6B, HMCES, TDP1, PSRC1, ELOVL5, EXOSC6, PISD, SHLD2, CCNL1, TAPBPL, TUBE1, SRP54, RPL17, CC2D2B, MTRES1, YAE1, CCDC83, PEPD, RUVBL1, RBMX, DHRS7B,
RAB21, TEX2, ASAP1, GBF1, PRMT3, ZNF493, DNAJC30, MAGT1, ZNF83, RARA, SLC25A16, APPL1, PSAT1, TRAF7, AHI1, POMP, RETREG3, DMXL1, CIITA, UBE2H, CYLD, AARS1, NET1, SLC35B1, PNPLA8,
ENTREP3, RAB33B, NR2C2, RP9, SCN8A, FASTKD2, PDIA4, IGLV1-51, LRRC34, SYVN1, BCAP31, MRPS23, LIMK2, PSMA6, MRPL14, GTF3C2, PPIP5K2, PRPF40A, H2AJ, DOHH, TNK2, TMOD3, GLI1, FLYWCH1, MED12,
DNMBP, RFESD, RCC2, MARVELD3, NHLRC2, TMEM14C, PDCD1, TTPA, ST3GAL1, RBM10, POLR3B, ANKRD28, C1RL, TIGD2, C12orf76, CPSF6, NUF2, DDX5, BLMH, MAP7D1, ZNF765, EMG1, TJP2, DBI, HPS6,
CDKL5, NOSIP, NFKBIA, TPMT, AGAP3, PATL2, DUSP11, SRFBP1, PWWP3A, CCNG2, VMA22, THOP1, RPL37A, AKIP1, PSME4, VWA8, TBC1D12, DGKA, VPS4A, ZXDC, MED8, LARS2, AGO2, FANCC, MRPL54,
AKAP13, LPXN, PTPN6, ATP6AP1, STK24, MAP3K3, CASP10, ATG4C, ID2, COA7, IQGAP3, SOD2, TBC1D9, SLC44A1, PTGER4, ZNF860, TRAPPC9, KDM2B, NSUN6, TP53BP1, TRIM32, ABCF3, C2CD2L, EIF3K, GTPBP8,
PRPSAP1, NECTIN1, PRAME, EFNA3, SQSTM1, TEX261, FOXO3, GTF2H3, DTL, TRAF1, TUBA4A, RPS4X, NCF4, COA5, RPL26, YWHAQ, COX16, LRRC27, SNAPIN, CARF, PCYT1A, GYG1, UPRT, STMN3, ATAD3C,
TBC1D24, SF3B6, UBA1, DDX3X, EAF1, RDH13, RMI2, GNAI2, PDIK1L, PPIH, VASP, DPP9, COX10, WDR3, KIZ, ALKBH4, RAD21, AKAP10, POLB, TRIM13, BRD10, KIAA1143, GYS1, ZNF609, MYCBP,
BROX, YJU2B, NTMT1, C3orf18, H3C1, HARS1, TMED3, ARPC1A, SURF4, VPS13B, EIF2AK1, AFG3L2, PMM2, BRI3, UVSSA, CDC37, RFX5, SWI5, ATP5MC3, NOP9, STAT3, ADORA2A, RLF, DTD2, ATR,
UQCRQ, SLC66A3, OGFOD2, ERCC1, ZNF616, OSBPL9, STX16, XXYLT1, TRIOBP, GARIN5A, MINPP1, ITGB4, FOSL1, RSPH3, ANGEL2, SBK1, CBY1, TRIM23, EPN2, COPB1, STARD5, TBC1D30, LTA4H, METAP1, PUM2,
USP28, DPP8, SSBP4, KPTN, HAUS4, RSF1, TOMM40L, ANAPC15, VPS25, GEMIN8, ZDHHC4, HSH2D, NSUN2, NCAPG, HSPA4, FIP1L1, C1orf50, FAT1, WDR36, TPST2, NDEL1, SAMD11, TM2D3, RSAD2, SP140L,
PPIB, UBE2F-SCLY, MFSD8, CIZ1, MEGF9, CMTM7, ARPC5L, TRABD, PREPL, NPC1, ZFR, ZNF567, CRBN, DCTN6, RNASEL, APOL2, TTC5, ODAD4, PSMD6, ZBTB35, PLXDC1, TUBB4B, PFKFB2, SKI, PAQR3,
DYNLRB2, ASL, POC1B, ARFIP2, ANXA6, MCTS1, CAMKK2, MRPL40, SLC2A9, ZNF14, EXOG, OCRL, BLOC1S2, DDX23, C1GALT1C1, MICU2, PIP4P1, TYW1B, CKS2, CHSY1, LAMA5, HES1, PSPC1, NUCB2, POLR3E,
SSNA1, OSTM1, PPP1R3E, ITPA, TMEM258, NUDCD3, SLMAP, SGCE, PSMB5, SMIM8, CBR4, MGAT4B, GNPAT, MARVELD1, MAT2B, L3MBTL1, BTBD3, UNC5B, ZNF189, POU2F1, ABHD2, LRRC46, SYNE1, TACC1, PPHLN1,
ABRAXAS2, NGDN, DPP7, ZMIZ2, CASC3, ADARB1, TP53BP2, BET1L, EPHA3, THOC5, PAIP2, MTLN, CLIC4, ASF1A, STXBP3, EIF2B1, RLIM, KLF4, ATL2, VDR, CDKN3, RTN2, NABP1, GPN2, ZNF821,
BLOC1S4, DSCC1, TIPIN, RIT1, JADE2, ERICH6, THAP1, MFSD11, NUDT8, MRPL57, ALG2, EXD3, CXXC4, C1orf52, FAM78B, MELK, ASPH, ACAP2, RPL36AL, RAP2C, ZBTB4, CLDN14, VSIG10, LY9, NTRK1,
LLGL1, GDE1, LYRM9, ARL15, SP6, EXOC3, TARS3, SDCBP, VCPIP1, NMB, IK, ZBED8, METTL22, TYW5, BDH1, EMC10, ZNF354A, PHF14, ZNF142, MED26, USP34, ZBTB37, MSTO1, WWC2, CITED2,
DLL4, TEN1, ACACA, PRMT2, ARL3, STRADB, PLPBP, COMT, CDNF, LRSAM1, CAPZA1, ECE1, MAP4K1, TIMELESS, ZNF227, WDR76, ACBD6, PSKH1, ASAH1, TPRKB, AUP1, HACE1, RPL4, ZSCAN23, TTPAL,
ATOSB, FAM131C, TMEM131, FBXO28, DLL1, CLSPN, ZNF627, EPN1, MITD1, PCMTD2, SETDB2, HECTD3, MSANTD3, CLK1, ZBTB24, ROBO1, PLEKHM2, CHMP3, GALE, TAS1R1, CYB561A3, PFKM, FEZ2, FAM204A, FAM20B,
MTX2, DHX9, RFWD3, SECISBP2L, AGBL3, SNX24, KHK, LRFN4, INO80C, LRRC20, NFYB, TOX2, RNF220, SAT1, MGMT, RAE1, TMED7, UHMK1, GFM1, SP110, DHX15, CCND3, MYSM1, NMD3, WASHC5,
SYS1, PEMT, ETS1, ERCC6L2, ENOX2, CALCOCO2, VWA5A, METTL1, AIDA, SPRED2, URGCP, NUDT4B, KLHL26, FAM47E, EOLA2, SYN3, HYOU1, ARFIP1, PDE4A, SERTAD2, DHDDS, GOLGA3, PHF20L1, LRRC14, RAD54L,
KMT5B, MMS19, USP30, CRCP, WDR70, RPL3, FAM187A, TAF8, ZNF583, MED29, ANO10, CD68, EEIG1, DAG1, TMEM165, SLC25A10, CFAP119, UTP18, CORO7, OSBPL2, MARCHF2, PDCD6IP, HSCB, ZNF845, FN3KRP,
TRAPPC13, PBX2, TXNRD1, ERVK3-1, AACS, WDTC1, NEMP2, VILL, KHNYN, ACADM, HS2ST1, RPL13, BOLL, NDUFB6, MZT1, RAB40B, ZFYVE21, CEP76, HEATR1, RAB6A, CFAP184, FBXL8, SOCS1, D2HGDH, EIF2D,
JCHAIN, MCM4, FBXL9P, NUMB, NUP85, COX15, PPM1H, AMPD2, STOML1, ALG6, LRRC47, ZBTB45, RPL23A, DCTN4, GIN1, ERI1, PCNP, ANKS6, STX8, VTA1, RPS14, RNF115, TMEM203, IQCB1, NADK,
PLK2, TMEM201, ZNF708, ARL6IP4, SNRNP70, NIPAL3, AGL, TATDN1, KLHL36, ITGB8, DCAF15, KMT2C, TAFAZZIN, CCDC59, STN1, RBM41, TMEM223, GLUD1, CTDSP1, ITGB7, THAP9, KDSR, LSM11, TOR1B, TUBB,
HUS1, NPHP3, UTP6, PTPRK, ZNF267, NIPSNAP1, LRRC37A3, BBS7, AMDHD2, CAMK2D, MEPCE, STX17, DYNC1LI2, CEP20, GRK5, CALCB, SCAMP3, SWSAP1, HPS1, NSL1, CKAP4, SNAP29, SLC19A2, TOMM5, APMAP,
RNF44, METTL16, MEIS1, DPH7, LRRC14B, NDUFC1, FOXK1, ELF1, FOXJ1, FBXO11, KCNJ11, CCDC117, NOL9, R3HDM2, SEMA4B, ZNF74, TMED9, CACTIN, DRG1, TULP3, TNFSF13, SPRTN, PGRMC2, SIGMAR1, MIB1,
MED17, MATCAP2, AMFR, XBP1, ALG9, G6PD, SIRT3, ZNF92, RAB9A, LRP3, IER3, PTCH1, NAIF1, TSEN54, HOMER3, CMTR1, SRM, UBE2C, EIF2B5, FCF1, HIF1A, SLC66A1, ATXN1L, MAX, EEF1AKMT4-ECE2,
SMAP2, ZSWIM7, RESF1, RFK, IL12A, RNF181, CPEB3, FBXO42, BRAP, ZNF668, RPS27L, METTL17, EXT2, SSBP3, SPI1, ZNF608, CLN6, NUDT18, MRPL21, NUP155, ISOC2, NR3C1, ERC1, INSIG1, UBE2B,
COPS2, NDUFB11, MCUR1, TYW1, SEMA4A, GOLM1, PPM1A, IGSF8, ZNF317, SLC1A5, RANGAP1, ELOVL1, ANAPC10, IMPDH2, PHC2, SLC25A40, PPP6R1, INTS2, FOXK2, KCTD14, TRAM1, SLC38A1, LZTFL1, FAM199X, ZNF775,
OSER1, SHARPIN, NT5M, BAK1, ATG4D, IDS, ABR, GEMIN4, FAM117A, SRI, PIH1D2, S100PBP, MRPS33, CMIP, KDM1A, HNRNPUL2, TIMM22, APIP, DNAJC5, ABHD18, USP39, FAM227A, TSPYL2, ANGPTL6, DISP3,
FGGY, RAPGEF1, CABLES1, TMEM63B, CPVL, POLD4, KCNB1, EIF4H, DAAM1, LMF1, ZNF808, ZNF8, STUB1, SELENOW, ZNF761, CAPZA2, HLCS, ADAM23, PTPN3, FGD2, PDHA1, QRSL1, COMMD3-BMI1, VEZF1, KIAA2013,
IKZF3, MSH2, CCNG1, ZNF446, TPM3, TGDS, MRS2, ESRRA, ACP2, ADM, YJU2, RPAP2, SLC66A2, TAF9B, ARRDC3, SNX18, GTF2F2, SNAPC1, AGO1, PATZ1, ADK, ABCA2, TMEM50B, STX16-NPEPL1, PIK3R2,
PPP2R5A, ERP29, FBXO38, SREK1, PPWD1, PLXNB2, PHAX, ST7L, CCDC71, NUDT22, SLC2A12, SOS2, TMC6, NMRAL1, ZNF486, PKIG, MOB4, GRN, MBNL3, ZNF33B, FANCE, ZCWPW2, USP48, NBR1, PRKAA1,
FXYD5, PGBD1, NDUFB7, LACTB2, PIGW, SELENOS, PMPCA, NCBP1, PICK1, HYCC2, ATP6AP1L, TTL, ARPC3, RSPH14, COPS7B, SGK1, NR2F2, VIPR1, GNG7, SLC9D1, BACH1, TPI1, LRPPRC, CLTC, SIPA1L3,
RAD52, AP3M2, BCL7B, RAB3GAP1, TIGD4, VWA7, PRPF3, KIF1C, MCM2, REPIN1, ZNF184, E2F2, GOLIM4, NELFE, MEIS2, ACAP3, RABEP2, TST, ACYP2, IRF2BP1, RPL13A, KXD1, KATNB1, PDCL, PI4KA,
TEF, MAD1L1, PARK7, ELAVL1, RPL12, MTR, MKNK1, SNX13, MYG1, FAHD2A, CHMP4B, CNTNAP1, ZC3H7B, MRPL51, FOXRED2, GUCY1A1, ABHD14A, ERGIC2, MED22, TMEM182, KLC4, FBXO15, TIMM21, ZNF280D, GPC4,
LPIN1, RPP21, PKN2, ZNF224, KAT6A, NSMAF, FEM1A, ZBTB39, CNN2, PTPRU, ATP1B3, ORC6, SCAF11, RPS15, RUSC1, ZNF746, IP6K2, ZNF12, AGA, CLASP1, TXNDC12, ETFRF1, MPND, SH2B2, PHF23,
CBFA2T2, PIP5KL1, HIRA, TMEM106A, FHOD1, DRG2, INCA1, LYPLA1, PDE6D, THSD4, SH2D3A, TXLNG, ZNF200, LMBRD1, GATB, HPS3, CTTNBP2, MAN2B2, PRELID2, UBXN2A, FLI1, SLC25A51, IMPA2, ZNF526, CCDC43,
ZC2HC1C, AGRN, ZNF789, PRCP, SEC61B, ENAH, C11orf24, U2AF1L4, SLC12A6, CDKN2AIP, MVD, ATN1, ASTN2, MGAT2, ATPAF1, EEF2, WIZ, NSFL1C, POLR3H, ZNF669, RNPEPL1, CAPZB, ZFP36, MCPH1, ANKRD36,
MTFMT, ITGAE, MTMR12, TBCA, ZNF100, NPW, AMD1, EML4, STRN, WNT10A, UCK1, NME6, RAP1GDS1, RCN1, ACOX1, CLHC1, AK2, BCAT2, RWDD3, CIT, DCAF1, ZC3H6, ULK4, FKBP14, COPG1,
SAP30L, LRIG1, TLCD3B, EMSY, TMEM186, ZFAND6, ZNF169, ZNF554, C1QBP, MED6, SNRPF, STOML2, NELFCD, ZNF584, SNX6, TNFRSF13B, FBXO30, SKIC2, NFIA, DHCR24, MOCOS, AP2B1, UBAC1, HDAC5, SDSL,
KLHL21, IDO1, PABPC1, CAMLG, KCNH2, DICER1, SGSM3, TRIM28, MADD, REXO4, DDX19B, AARSD1, RICTOR, CNBD2, HNRNPL, AREL1, SVIP, PXK, TUBG2, NENF, DNAJC8, ANKRD49, SAFB, NAE1, BTBD2,
RUNDC1, CAB39L, TMBIM4, IGFLR1, ZNF724, ZNF527, CBR1, MAN2B1, UGGT2, MZB1, RXRA, KLHDC10, EBNA1BP2, DYRK4, FOXO6, LMF2, CLCN7, PTPN1, FAF2, SLC35A2, IBTK, MARK2, BCKDHB, TMT1A, SMYD3
